intermediate stratum of the PBC
Mus musculus (genes given as human orthologs), Harmonizome dataset Allen Brain Atlas Adult Mouse Brain Tissue Gene Expression Profiles

Set type: tissue
Association: gene-tissue associations by differential expression of gene across tissues
Measurement: gene expression by in situ hybridization

High expression (431):
IL12A, ITGA8, H2BW2, STBD1, SPACA3, LILRB4, CERS1, PPEF1, METTL16, TRIM23, FEN1, S100A13, COXFA4L2, MNX1, CCDC177, AMIGO3, FIGNL1, ME1, CREBRF, KCNJ1, PHF1, SMAD9, EPB41L4A, PRR14L, SERF2,
GPATCH11, CYSRT1, PEG3, LPCAT3, BTNL9, EDEM3, SLC7A7, MMP13, NSD2, SCRT2, CYTH4, PLPP4, SLC29A2, SH3TC1, FGD1, LARP4B, CRYGB, HMGCLL1, TUFT1, PLXNA1, HPSE, HNRNPR, HNF4G, SPAG11B, TMEM117,
SPX, SIMC1, EIF1AX, DNAJC13, DNTTIP1, PYGL, PRICKLE3, DNAI2, SPATS1, PPP2R2D, VIRMA, S100A9, DCAF15, TYSND1, SLC6A2, NFATC2, PAX5, ALG10, SYTL1, FAABTP, SCGB3A1, LRRC24, FBXL2, RPAIN, DTWD2,
FTO, CLDN23, ADIPOR1, MAOA, USP34, SP1, UGT1A6, RAC3, PLEKHA3, FLII, LPCAT2, ARRB2, HEATR5A, TAMM41, PHF8, ARHGAP15, USP6NL, GTPBP4, SETD1A, PIM2, INSC, ACADL, MYBPHL, CIDEC, CFL2,
NQO2, IRX4, SNRPD1, CTSE, ALG5, RAB5A, ZCCHC2, DPM2, CFDP1, LRRC10B, SREBF2, ZFP1, WASHC4, CARD19, RPA2, KPNA7, RPS4Y1, ENPP4, LHFPL1, MSANTD1, MED21, HOXA6, TSEN15, TIMM9, CFAP410,
SRP14, TVP23A, NHEJ1, KDM6B, TBC1D5, PDRG1, MYO1E, KLK14, C5orf15, IFT122, RPGRIP1L, TESPA1, SAFB2, GRP, TTC23L, LENG1, SIX6, HCFC1R1, PTOV1, TMEM86B, LOC101929469, C5orf63, WDFY2, PROP1, C19orf81,
RPS18, CBX1, ZIK1, CLK3, ETF1, AKR1C3, FNDC7, BTBD2, NME2, PLS1, MRPL41, RGS17, NUB1, MAPKBP1, LRAT, PHLPP2, NAXE, DOCK11, PGM1, G3BP2, GLYR1, AIDA, RAB5B, GDPD1, FASTKD1,
HAT1, UBE2U, RXYLT1, SS18L2, VSX1, BLOC1S5, DBH, SEC23A, FUT9, TRAPPC12, OVOS2P, PTK6, KRABD3, MCAM, TMEM102, HDAC11, PCGF5, RUVBL2, PIEZO2, MINAR2, CXXC4, SMARCAL1, RPS26, INKA1, DVL1,
SCOC, RARS1, DDX51, ZER1, POLR2M, JAG2, GPC5, CTPS2, PSIP1, DNASE1, RWDD1, BBS2, FYTTD1, ING4, ABT1, LIMS1, C6orf163, EPHB1, PCNP, POGLUT1, GSDME, RPS20, CLPB, POLR2J, LATS1,
SH2D6, BEST1, MAZ, KLHL14, CBFB, HOXC8, DRD5, MUC5B, TECR, FAM114A2, ZNF688, NDFIP1, TFIP11, ZNF483, IL2RA, PCDHGC4, ORC4, CRYGN, RPL7, KLHL11, HDGFL3, EXOSC1, SAMM50, BLTP1, PCM1,
CCDC66, ALKBH6, ZNF354B, TMEM60, ARMH3, GJD3, ALDH6A1, OR7C2, USP9X, POLG2, C8A, NICN1, JAK1, KIDINS220, LPCAT1, FCHSD2, IKBIP, NFKBIB, GMPR, TECTA, RBM17, NYAP1, GALNT12, TRIM36, DIAPH1,
EBNA1BP2, TMEM132C, EFNA2, OGG1, IFT43, WNT4, AKTIP, SEPHS2, TRIM38, CAPG, ZNF780B, TMEM8B, ZNF526, RCAN3, NGFR, DNAJC12, DUSP11, NPAS3, BEAN1, S100A14, WDR59, KLHL7, POM121L2, CCDC61, MTERF3,
SLC37A4, SEPTIN2, PPDPF, PTH1R, B3GALNT2, SKAP1, EN1, NUP37, ATP6V1G3, PIGB, SCGN, MRE11, HMCN1, WDR41, EYA3, SALL1, MTO1, KLF14, SOX5, TMEM151B, CASQ2, RAB33B, MRPL10, NOD1, SFXN1,
CSTF1, ZNF235, EEA1, CALR, RIPOR3, HTRA2, TMEM116, TCP11X2, PIK3IP1, RNF113A, BRIX1, ATXN10, LRRC52, SCAMP1, SMAD2, OVGP1, EIF4B, TTC1, TMX3, ZBTB42, BUD13, DCUN1D5, MAB21L1, TSPAN6, ERICH6,
FANCA, DYNLT1, MNAT1, GLRA3, OSTF1, EXOC2, ESM1, GANC, CCDC198, TMEM273, PARD3B, IQCB1, RWDD2A, LARP4, CUL4A, SOS1, C8G, WDR44, P2RY13, TGFBR2, NUMA1, KY, TNK2, HERPUD2, ARL4C,
DRAP1, AMIGO2, RPL37, EIF2AK4, GPR180, TACR1, NSG1, PCP2, PSME2, FARSA, NBEAL2, KLHL6, EPHB2, FAM91A1, KCNB2, PTX3, DDX28, CENPC, RPS8, MYOG, ARL8A, TENT4A, NDUFB7, GSDMD, NUBP1,
PCYOX1L, PANX1, TSPAN12, PCBD1, ABCC12, ZNF106, ATP5MF-PTCD1, NDUFC1, CDKL1, PRKAR1A, FANCM, KLHL1, AFF4, CASKIN1, ANKRD26, SFXN4, SLC9B2, DNM2, LTBR, DIPK2A, KANSL3, STAG2, PTGR2, ZNF219, ATP9A,
TBKBP1, ZNF592, STYXL2, AGAP1, MEP1B, PCNX4

Low expression (310):
CLDN6, TIMM22, NEMP1, STMND1, SEC63, LMO7, VPS16, CFB, ADH1C, UQCRQ, AP5M1, SPIC, TNFAIP2, HOXA7, SURF6, PLPP2, KDM8, WDR36, TEX22, OR4C45, TWF2, CNOT8, OR1L6, C19orf25, MPZL2,
ALG9, CINP, IL34, EEFSEC, TRPM6, UGGT2, ZNF623, ASB6, HAO2, NOP16, PCK1, PIGW, MPG, PIERCE2, HGFAC, TMEM248, SMTNL2, C1QTNF9B, EGR4, FANCE, MFSD2B, MGAT1, PGM2, ZDHHC5, GMNC,
GBP7, RMND1, CYP3A5, CCNB1, GEMIN4, C11orf24, DDIAS, SHMT1, ILF2, FBXO8, SLC12A7, SLC35D4, BSPRY, GASK1B, EXTL1, UCHL5, NARS2, EXO5, NEUROG2, PLEK2, FLI1, PSMB8, GOLPH3L, TMEM185B, DENND10,
MYPN, LTF, XKR8, BNIP2, PKN2, CCDC182, PDC, CNMD, SLC44A3, LAG3, TRPC7, ANXA13, CTSK, NPM3, FJX1, UQCC6, TCL1A, TMEM245, PKP4, ERN2, NDST2, TRIB3, RNF40, EDDM3B, RGCC,
SPMIP5, SLC66A1, SGIP1, ITM2B, FGF8, LAIR1, COL22A1, GNPAT, RNF167, AP4M1, CIMAP1C, COL19A1, ZC3H12B, ELAVL1, CXCL13, VKORC1, CD53, TMEM114, CLEC4G, CXCL17, MNMIP1, REG3G, ISY1-RAB43, NPBWR1, IFIT1B,
MKLN1, CNGA1, NT5C, ABCF1, IFT56, MRPS31, BCL2L2, KCNH6, MBL2, CST11, ACVR1C, TAF7L, UGT1A3, CASP7, IL2RB, C2, RHOBTB2, ACTRT3, WIPF1, TRAM2, TGFB3, USB1, ANKRD34A, PLPP7, SPRYD4,
SEH1L, RMND5B, EIF4EBP3, TEX36, MMP21, DUOXA1, KIFAP3, PKD1L2, ZNF691, NT5E, SEC16A, LAT2, ADM, PPP1CA, HSD3B7, GPX8, SRPK3, LRP4, ANO2, APOC2, AP5B1, ZNF416, RAB27A, RNPEPL1, RNF185,
RLBP1, CCNH, CBLC, CD320, MAML3, FBF1, ALKBH8, CRACR2B, MOGAT2, ARPP21, DNASE2, KNL1, DPM3, CKAP2L, SRSF11, SLC16A5, SCNN1A, CDC42EP5, PPEF2, C1D, RPP40, ZNF786, SINHCAF, TERB1, NRROS,
NAA16, TARM1, HDGFL2, KLHL3, TAS2R46, OR2T6, NOC2L, CLDN18, GPAT2, DERA, STOM, GTF3C5, SH3RF3, NAA60, GPATCH8, HEATR1, TIPE1, CD86, CCS, RSPO4, TEX44, ADPGK, SPMAP1, POMK, TMEM38A,
SLC25A32, SPRYD7, SYPL2, SEC24C, LPAR5, FXYD1, ALX1, HSD17B2, COA8, GAS2L3, MB, GALC, ZNF879, DCDC2, TLR6, CRIPTO, PAICS, TAS2R40, ARX, SENP3, CCNJ, ITGAM, PELI1, MAP2K2, EVI2B,
MED7, TXNDC11, ABL2, HYAL3, CLBA1, LDOC1, THRB, FRZB, SNTA1, THPO, CSRNP2, DHFR, MARCHF3, BHLHE40, KCNE4, GCAT, CRTAC1, TBATA, MTMR6, UTP4, UTP25, IQCK, SERP1, C10orf62, ZBTB7B,
PRPF38B, TAAR6, NRARP, RNF144B, ATL3, ZFYVE26, KRT15, ARR3, KDM4B, CDC14B, CYP1A2, HP, ACOT8, TMEM79, CDK11A, PPP2R1A, VPS54, BCAT2, HIVEP2, SSPN, ATAD2, ZNF565, ARID3B, MBTD1, POU4F3,
PLIN4, WASHC1, KCNE2, SLC43A1, PANX3, FOXH1, MFAP2, HPS4, FAM76B, TIMP1
